# positive regulation of chondrocyte hypertrophy

Organism: Sus scrofa
Source: Gene Ontology annotations
Aspect: biological process
Evidence codes: IEA electronic annotation

Any process that activates or increases the frequency, rate or extent of chondrocyte hypertrophy.

Genes annotated directly (1):
- SMAD7 (SMAD family member 7): involved in, IEA

Identifier: GO:1903043
Synonyms: up regulation of chondrocyte hypertrophy; up-regulation of chondrocyte hypertrophy; upregulation of chondrocyte hypertrophy
Parent terms: is a positive regulation of cell growth; is a positive regulation of developmental growth; is a positive regulation of chondrocyte development; is a regulation of chondrocyte hypertrophy
Regulates: positively regulates chondrocyte hypertrophy
